Histone deacetylase 10 (HDAC10)
Therapeutic Target Database, patented-recorded target

Gene: HDAC10
Synonyms: Polyamine deacetylase HDAC10; HD10
Class: Carbon-nitrogen hydrolase
EC number: EC 3.5.1.48
Function: Exhibits attenuated catalytic activity toward N(1),N(8)-diacetylspermidine and very low activity, if any, toward N(1)-acetylspermidine. Histone deacetylase activity has been observed in vitro. Has also been shown to be involved in MSH2 deacetylation. The physiological relevance of protein/histone deacetylase activity is unclear and could be very weak. May play a role in the promotion of late stages of autophagy, possibly autophagosome-lysosome fusion and/or lysosomal exocytosis in neuroblastoma cells. May play a role in homologous recombination. May promote DNA mismatch repair. Polyamine deacetylase (PDAC), which acts preferentially on N(8)-acetylspermidine, and also on acetylcadaverine and acetylputrescine.

Drugs by highest clinical status
Patented: PMID29671355-Compound-8 (inhibitor); PMID29671355-Compound-44 (inhibitor); PMID29671355-Compound-56 (inhibitor); PMID29671355-Compound-21 (inhibitor); PMID29671355-Compound-62 (inhibitor); PMID29671355-Compound-43 (inhibitor); PMID29671355-Compound-25 (inhibitor)
Investigative: ST-3050 (inhibitor); ST-2986 (inhibitor); 9,9,9-Trifluoro-8-oxo-nonanoic acid phenylamide (inhibitor); 7-Mercapto-heptanoic acid phenylamide (inhibitor); 6-benzenesulfinylhexanoic acid hydroxamide (inhibitor); N-(2-Mercapto-ethyl)-N'-phenyl-succinamide (inhibitor); 7-Mercapto-heptanoic acid biphenyl-4-ylamide (inhibitor); N-Hydroxy-4-phenylacetylamino-benzamide (inhibitor); 6-(2-Bromo-acetylamino)-hexanoic acid phenylamide (inhibitor); N-Hydroxy-4-(phenylacetylamino-methyl)-benzamide (inhibitor); 7-(Biphenyl-4-yloxy)-1-oxazol-2-yl-heptan-1-one (inhibitor); Octanedioic acid hydroxyamide pyridin-4-ylamide (inhibitor); N-(6-Mercapto-hexyl)-benzamide (inhibitor); 4-Hydroxy-N-(5-hydroxycarbamoyl-pentyl)-benzamide (inhibitor); N-Hydroxy-4-((R)-2-phenyl-butyrylamino)-benzamide (inhibitor); 6-benzenesulfonylhexanoic acid hydroxamide (inhibitor); 9-(Biphenyl-4-yloxy)-1,1,1-trifluoro-nonan-2-one (inhibitor); Thioacetic acid S-(6-phenylcarbamoyl-hexyl) ester (inhibitor); 4-Butyrylamino-N-hydroxy-benzamide (inhibitor); 7-(Naphthalen-2-yloxy)-1-oxazol-2-yl-heptan-1-one (inhibitor); 7-Mercapto-heptanoic acid biphenyl-3-ylamide (inhibitor); 5-(4-hydroxyphenyl)-3H-1,2-dithiole-3-thione (inhibitor); N-Hydroxy-4-(2-phenyl-butyrylamino)-benzamide (inhibitor); 4-Dimethylamino-N-(6-mercapto-hexyl)-benzamide (inhibitor); 7-Mercapto-heptanoic acid pyridin-3-ylamide (inhibitor); 6-Phenoxy-hexane-1-thiol (inhibitor); 4-Benzoylamino-N-hydroxy-benzamide (inhibitor); 4-Chloro-N-(5-hydroxycarbamoyl-pentyl)-benzamide (inhibitor); 8-(Biphenyl-4-yloxy)-1,1,1-trifluoro-octan-2-one (inhibitor); 7-(Biphenyl-3-yloxy)-1-oxazol-2-yl-heptan-1-one (inhibitor); 6-Mercapto-hexanoic acid phenylamide (inhibitor); Cyclostellettamine derivative (inhibitor); N-(5-Hydroxycarbamoyl-pentyl)-4-nitro-benzamide (inhibitor); 5-Mercapto-pentanoic acid phenylamide (inhibitor); Octanedioic acid hydroxyamide pyridin-2-ylamide (inhibitor); N-(2-Mercapto-ethyl)-N'-phenyl-oxalamide (inhibitor); 2-(methylsulfonylthio)ethyl 2-propylpentanoate (inhibitor); (E)-8-Biphenyl-4-yl-1-oxazol-2-yl-oct-7-en-1-one (inhibitor); N-Hydroxy-4-((S)-2-phenyl-butyrylamino)-benzamide (inhibitor); N-Hydroxy-4-(3-phenyl-propionylamino)-benzamide (inhibitor); N-Hydroxy-4-(5-phenyl-pentanoylamino)-benzamide (inhibitor); 8-Oxo-8-phenyl-octanoic acid (inhibitor); N-Hydroxy-4-(4-phenyl-butyrylamino)-benzamide (inhibitor); 6-phenylsulfanylhexanoic acid hydroxamide (inhibitor); ST-2987 (inhibitor); 7-Mercapto-heptanoic acid quinolin-3-ylamide (inhibitor); 5-(4-Chloro-phenyl)-pentanoic acid hydroxyamide (inhibitor); 8-Mercapto-octanoic acid phenylamide (inhibitor); N-(6-Hydroxycarbamoyl-hexyl)-benzamide (inhibitor); 7-(Biphenyl-4-yloxy)-1,1,1-trifluoro-heptan-2-one (inhibitor); 7-Mercapto-heptanoic acid benzothiazol-2-ylamide (inhibitor); N-Hydroxy-4-(pentanoylamino-methyl)-benzamide (inhibitor); PSAMMAPLIN A (inhibitor)
